Organism: Homo sapiens
Source: Enrichr library CellMarker Augmented 2021
Set type: marker genes of a cell type
Resource: http://biocc.hrbmu.edu.cn/CellMarker/

Genes (9):
ALCAM, CD24, CD34, CD81, ENG, ITGA6, MCAM, TFRC, THY1

Gene list: Mesenchymal Stem cell:Tooth
